Natural Killer cell - Fallopian Tube
Homo sapiens, Enrichr library HuBMAP ASCTplusB augmented 2022

Set type: marker genes of a cell type
Resource: https://hubmapconsortium.github.io/ccf-asct-reporter/

Genes (102):
AC004813.1 AC006978.6 AC010287.1 AC012358.4 AC073333.1 ACTG1P17 ADCY10P1 AKR7L ANKRD20A19P AP006285.1 AP006285.2 B4GALNT2 C3orf49 CALHM6 CAPS2 CBX3P2 CCT6A2P CELA3B CFL1P1 CFP CHP2 CHRM5 CLEC4A CRHR2 CSPG4P10
CTA-963H5.5 CXCR6 CYP2T1P DDX11L2 DPY19L2 DPY19L2P4 ENPP7P8 EPS15P1 ESR2 FAM182B FAM27B FLJ42102 FTCDNL1 GAPDHP72 GHRL GRIN3A GS1-124K5.10 GUSBP4 GVINP1 HCG27 HSPA8P15 HTRA4 IGLV1-51 IL40 KLRA1P
KLRC1 LEAP2 LGALS4 LY9 MAGEB10 METTL21EP NCAM1 NRIP2 OR7E7P PDE6C PLA2G2D PLGLB1 PNLDC1 PON3 PRSS40A PTCH2 PTPRVP RDH16 RP1-228P16.1 RP11-308D16.2 RP11-368J21.3 RP11-472B18.1 RP11-504P24.3 RP11-577H5.1 RP11-705C15.2
RP11-848G14.2 RP11-927P21.7 RP13-33H18.1 RPL17P50 RRN3P2 SCG3 SH3GL1P1 SIGLEC8 SKP1P1 SLC2A5 STMN4 TAFA2 TAS2R14 TBC1D3P5 TESPA1 TEX56P TMED6 TPTE2P1 TRAC TRIM60P18 TSSC2 UBAP1L UBE2FP3 XX-CR54.1 ZNF487
ZNF781 ZNF833P
